Neural cells, Embryoid body
Homo sapiens, singleCellBase

Subtypes: Neural progenitors
Papers: Single-Cell RNA Sequencing of Human Embryonic Stem Cell Differentiation Delineates Adverse Effects of Nicotine on Embryonic Development
Tissue: Embryoid body

Markers, PMID 30827876 (41):
- ZIC2 (Zic family zinc finger 2)
- TNNT1 (troponin T1, slow skeletal type)
- CITED2 (Cbp/p300 interacting transactivator with ED-rich tail 2)
- TPM1 (tropomyosin 1)
- FEZ1 (fasciculation and elongation protein zeta 1)
- TMSB4X (thymosin beta 4 X-linked)
- NR6A1 (nuclear receptor subfamily 6 group A member 1)
- ENC1 (ectodermal-neural cortex 1)
- APRT (adenine phosphoribosyltransferase)
- LMO1 (LIM domain only 1)
- FGFR1 (fibroblast growth factor receptor 1)
- FGFBP3 (fibroblast growth factor binding protein 3)
- FJX1 (four-jointed box kinase 1)
- LHX5-AS1 (LHX5 antisense RNA 1)
- RANBP1 (RAN binding protein 1)
- HESX1 (HESX homeobox 1)
- SFRP1 (secreted frizzled related protein 1)
- GCSH (glycine cleavage system protein H)
- SHISA2 (shisa family member 2)
- CLDN6 (claudin 6)
- DPYSL3 (dihydropyrimidinase like 3)
- SLIRP (SRA stem-loop interacting RNA binding protein)
- GNPNAT1 (glucosamine-phosphate N-acetyltransferase 1)
- CTSC (cathepsin C)
- SNRPD1 (small nuclear ribonucleoprotein D1 polypeptide)
- PKDCC (protein kinase domain containing, cytoplasmic)
- ALPL (alkaline phosphatase, biomineralization associated)
- CYP26A1 (cytochrome P450 family 26 subfamily A member 1)
- SNRPN (small nuclear ribonucleoprotein polypeptide N)
- HMGB1 (high mobility group box 1)
- DMKN (dermokine)
- NME4 (NME/NM23 nucleoside diphosphate kinase 4)
- CNTNAP2 (contactin associated protein 2)
- FEZF
- LHX5 (LIM homeobox 5)
- LIN28A (lin-28 RNA binding posttranscriptional regulator A)
- SET (SET nuclear proto-oncogene)
- FERMT2 (FERM domain containing kindlin 2)
- RP11-148B6.1
- CARHSP1 (calcium regulated heat stable protein 1)
- APOE (apolipoprotein E)
